# HP_MOTOR_POLYNEUROPATHY

Organism: Homo sapiens
Source: MSigDB 2026.2.Hs, Human Phenotype Ontology

Motor polyneuropathy

Members (33):
- RNASEH1 (ribonuclease H1)
- GJC2 (gap junction protein gamma 2)
- CPOX (coproporphyrinogen oxidase)
- SLC12A6 (solute carrier family 12 member 6)
- ALAD (aminolevulinate dehydratase)
- PRPS1 (phosphoribosyl pyrophosphate synthetase 1)
- FLVCR1 (FLVCR choline and heme transporter 1)
- ALDH18A1 (aldehyde dehydrogenase 18 family member A1)
- GNPTAB (N-acetylglucosamine-1-phosphate transferase subunits alpha and beta)
- BSCL2 (BSCL2 lipid droplet biogenesis associated, seipin)
- TRPV4 (transient receptor potential cation channel subfamily V member 4)
- SYNE1 (spectrin repeat containing nuclear envelope protein 1)
- ARHGAP19 (Rho GTPase activating protein 19)
- CTDP1 (CTD phosphatase 1)
- SPG11 (SPG11 vesicle trafficking associated, spatacsin)
- LYST (lysosomal trafficking regulator)
- SPTBN4 (spectrin beta, non-erythrocytic 4)
- NDC1 (NDC1 transmembrane nucleoporin)
- SCO2 (synthesis of cytochrome C oxidase 2)
- CPSF3 (cleavage and polyadenylation specific factor 3)
- HINT1 (histidine triad nucleotide binding protein 1)
- HMBS (hydroxymethylbilane synthase)
- ARL6IP1 (ARL6 interacting reticulophagy regulator 1)
- PPOX (protoporphyrinogen oxidase)
- SELENOI (selenoprotein I)
- REEP1 (receptor accessory protein 1)
- NEFL (neurofilament light chain)
- AIFM1 (apoptosis inducing factor mitochondria associated 1)
- GARS1 (glycyl-tRNA synthetase 1)
- UBA1 (ubiquitin like modifier activating enzyme 1)
- MPV17 (mitochondrial inner membrane protein MPV17)
- ITPR3 (inositol 1,4,5-trisphosphate receptor type 3)
- TFG (trafficking from ER to golgi regulator)

Exact source: HP:0007178
